Organism: Mus musculus
Source: Enrichr library MGI Mammalian Phenotype 2017
Set type: genes associated with a phenotype

Genes (19):
Casp3, Chd2, Ercc2, Ercc3, Ercc6, Ercc8, Hmgn1, Ing1, Jund, Atr, Prkdc, Rasa1, Rnf168, Ro60, Sirt1, Polk, Trp53, Vasn, Xpa

Gene list: MP:0008410 increased cellular sensitivity to ultraviolet irradiation
